# intermediate stratum of m1AL

Organism: Mus musculus
Source: Enrichr library Allen Brain Atlas
Set type: genes expressed above or below the brain average in a brain structure
Resource: http://www.brain-map.org/

Up-regulated or higher (301):
Grp, A4galt, Abca12, Abca9, Ackr5, Actl9, Adam20, Adgrf4, Aebp1, Aldh1a2, Amn, Anapc16, Ankrd53, Apoa5, Arhgap28, Arhgap30, Arhgap6, Arl9, Arsi, Atp13a5, Bcas1, Bgn, Bmp2, Bmp4, Bst1,
Btc, Btn2a2, C10ORF11, C11ORF86, C11ORF94, C12ORF29, C12ORF57, C15ORF48, C16ORF70, C16ORF95, C19ORF18, C1ORF185, C4ORF36, Ca9, Calcrl, Capn13, Caprin2, Caps2, Cpb2, Card11, Ca3, Casp4, Catsperb, Cavin1, Ccr8,
Cd14, Cd300a, Cd3d, Cdh16, Cdh19, Cel, Chd1, Chrna10, Ckmt2, Clec12a, Cnga1, Cnot6, Col1a1, Col1a2, Col4a6, Colec12, Commd1, Cp, Cpa4, Cpsf4l, Csf2ra, CTRB2, Cyb5r2, CYP2C9, CYP4F22,
Dcaf6, Diaph3, Dkk1, Dok2, Dpy19l4, Dpys, Edn1, Ednra, Eef1d, Efna2, Endog, Exd1, Fam151b, Fam180a, Fam72a, Fancc, Fat4, Fcgrt, Fhit, Fignl1, Fitm1, Fn1, Foxd1, Fpr2, Gask1b,
Gata4, Ggn, Gjb6, Gldn, Gnat1, Gpr141, Gpr15, Gpr65, Gprasp3, Gramd2a, Grn, Grtp1, Has1, Hdx, Hp, Hpgd, Hpse, Ifi35, Ikzf4, Il13ra2, Il18r1, Il1rl1, Il24, Il2ra, Itga11,
Itgb7, Itih2, Katna1, Kctd19, Khnyn, KIAA1751, KIF4A, Kiss1r, Knl1, Krt36, Laptm4a, Lat, Nrl, Lcn2, Lct, Ldlrap1, Lgals4, Lipk, Lrig3, Lrp4, Lrrc19, Ltbp4, Ly6g6d, Lyg1, Lyl1, Mad2l1,
Mad2l1bp, Magee2, Mcm6, Mei4, Mfng, Micall2, Mill2, Mmp10, Mmp21, Mmp27, Mos, Mocs3, Mpped2, Mrc1, Mrrf, Ms4a8a, Mst1, Mtnr1b, Myl9, Mylk, Myo1f, Naa30, Nat8, Nemp2, Neurod4,
Nid1, Nkain3, Notch3, Nr1h3, Nr2e3, Nr3c2, Nt5c2, Nxnl2, Nxt2, Or13a1, Or1j1, OR1L6, Or1m1, OR3A3, Or4d5, Or51a7, Or6f1, OR8H1, Ormdl1, Otud6a, Ovca2, P2rx1, P4hb, Palld, Parp10,
Parp12, Pask, Pdcd1, Pex12, Pfn4, Pias2, Pign, Piwil4, Pkhd1l1, Pnma3, Prdm6, Prf1, Prg2, Prkag3, Pros1, Prpf4, Prps1l1, Pygl, Rab33a, Rab33b, Reg4, Rhoh, Rnase10, Rnase12, Rnase9,
Rnf111, Zfp36, Rpe65, Rpp40, Rps27l, Rwdd4a, S100a6, Samm50, Scaf11, Sema3f, Serpinb12, Serpinb13, Spic, Serpinh1, Sgk2, Shbg, Slain2, Slc13a3, Slc22a13, Slc22a8, Slc26a11, Slc2a9, Slc30a1, Slc38a11, Slc6a12,
Slc6a13, Slc6a20b, Smpdl3b, Snx4, Xdh, Sp6, Spata21, Spata22, Spink5, Spint1, Spint4, Spo11, Stk33, Stoml3, Tacc3, Tcf7l2, Tchhl1, Thbd, Thbs2, Tifa, Tll1, Tlr2, Tmem240, Tmem64, Tmod4,
Tmprss11d, Tnfsf15, Top2a, Triml1, Tspan8, Txndc2, Txndc8, Tyw1, Ube2l6, Ucp1, Ugt3a1, Unc45b, Vcam1, Vezf1, Vtn, Wnt3a, Zc3h7b, Zfp580, Zfp711, Zic3, Zkscan17, ZNF35, ZNF567, ZNF595, ZNF627

Down-regulated or lower (300):
Ubxn6, Zfp661, Nfatc1, C2ORF42, Dph3, Septin3, Ech1, Rhov, Ripk3, Mospd2, Lsm3, Col2a1, Morn3, Mrpl37, Prpf18, Itfg2, Hlx, Phrf1, Usp20, Synj2bp, Tcp11l1, Prdm4, Cela2a, Hacd1, Fabp1,
Lsm10, Rragc, Pdcd6, Bri3, Riox2, Pigf, Spcs2, Nab2, Cetn3, Ddx47, Fsd2, Morn1, Tnfrsf8, Entpd5, Pex6, Ncoa2, Bltp3b, Dnajb7, Ankrd39, Psmb6, Stk11, Dnaaf5, Snapc2, Wdr46, Lmod3,
Edem1, Maco1, Gucy1b1, Col9a1, Lars2, Pnpo, Rbp7, C15ORF57, Cyb561d2, Isg15, Actl6a, Slc10a1, Xcl1, Pak1ip1, Fut4, Adgrf1, Slc38a7, Rala, Lpcat1, Snx13, Me2, Hmgxb3, Krtcap2, Sgsm3, Kif5c,
Birc5, Chst10, Fabp3, Zfp628, Atg16l1, Hdac6, Dnajb8, Aen, Fndc5, Gpr75, Rpl30, Krt17, Rrp12, Ssh2, Gimap4, Wdpcp, Rassf2, Brd7, Srebf2, Ptprcap, Mfsd12, Cox6a1, Jund, Fdps, Nme2,
Slc7a5, Lin9, Wwp2, Tox4, Dedd2, Atp5if1, Agap1, Ankrd6, Tapt1, Csnk1g2, Cmpk1, Slc17a2, Zmpste24, Akr1b1, Myrip, Poldip3, Ppcdc, Capn3, Ipo5, Smu1, Noxo1, Limk2, Polr2a, Sprr1a, Chaf1b,
Wdfy4, Anks3, Srp14, Arl6, Gyg1, Nudt18, Ube2q2, Fcf1, Med19, Cspp1, Purg, Eif2s1, Fbxo44, Ostm1, Leng1, Srr, Dach2, Eif2b4, Cog4, Mettl14, Usp47, Zan, Tonsl, Dct, Eid2b,
Pcyt1b, Gas2l1, Mybl2, Cacng4, Depdc7, Eef1e1, Cnot2, Atg12, Evx1, Psmd13, Irf8, Wnt8a, Bpnt2, Tlx2, Nit2, Rpl35, Utp18, Trmt1, Mageb16, ZNF3, Myh10, Clk2, Cntln, Efna5, Zfp879,
Eme1, Dram1, KIAA0430, Fam81b, Tada2b, Dld, Rabepk, Eps8l1, Lmx1b, Ankrd13d, Ankrd61, Odf2l, Peli1, Mettl9, Lgr5, Msx2, Hsd17b10, Sar1b, Plaat5, Mrpl13, Ip6k2, Lrrc8d, Exoc7, Ddx18, MORC2,
Wee2, Dusp9, Fpgs, Ift27, Xirp2, Auh, Ramp2, Trim24, Fkbp11, Shmt1, Ppp1r2, Onecut2, Flii, Ccndbp1, Wls, C22ORF23, Slc25a31, B3gat3, Tm7sf2, Haus2, Dnajb4, Dennd10, Ehd2, Srxn1, Krt84,
Trim39, Ffar2, Sh3bgrl3, Caprin1, H2ac15, Tmco6, Slx4, Prkab1, Abca2, Mrps23, Srsf11, Ebi3, Golgb1, Tmed3, C8g, Casc3, Thsd1, Rps6ka6, Dnajc21, Golga5, Chrna2, Ndufa7, Zfp142, Gys1, Ttl,
Ythdc1, Cul5, Tbc1d23, Tmem185a, Sult1c2, Use1, Cep295nl, Lenep, Asb7, Ly6g6c, Spef1, Npb, Fam135a, Prok2, Cul4a, C1ORF198, Ccdc97, Pik3ca, Rpp14, Fhad1, Lin28b, Nagk, Mrps18b, Eppk1, LOC728763,
Elmo1, Krt14, Thoc5, Ufsp1, Txndc12, Zfp385b, Slc35a5, Usp9x, Sirt4, Traf1, Exosc2, Lbx1, Veph1, Cept1, Gnb3, Mmp13, Phb1, Exosc4, Snx10, Gatad1, Slc35d2, Kdg4, Stx17, Nrbp1, Fosb
